# prenylcysteine catabolic process

Organism: Danio rerio
Source: Gene Ontology annotations
Aspect: biological process
Evidence codes: IEA electronic annotation

The chemical reactions and pathways resulting in the breakdown of prenylcysteine, 3-methyl-2-buten-1-yl-cysteine, a derivative of the amino acid cysteine formed by the covalent addition of a prenyl residue.

Genes annotated directly (1):
- pcyox1l (prenylcysteine oxidase 1 like): involved in, IEA

Identifier: GO:0030328
Synonyms: prenylcysteine breakdown; prenylcysteine catabolism; prenylcysteine degradation
Parent terms: is a modified amino acid catabolic process
